microRNA: cfa-miR-8907
Species: Canis lupus familiaris
Database: miRDB v6.0
Method: targets predicted by MirTarget, scored from 50 to 100; a score above 80 is most likely real

Predicted targets, score 80 to 90 (4):
ASPNAT, SLC14A1, SON, ZFP36L2

Predicted targets, score 90 to 100 (1):
PTPN21

Transcript models since retired from RefSeq, score 80 or more (14):
- XM_005621399
- XM_005621401
- XM_005621402
- XM_005621403
- XM_005621404
- XM_005622853
- XM_005638872
- XM_014114535
- XM_014114536
- XM_014115440
- XM_014115441
- XM_547086
- XM_547592
- XM_851681
